Organism: Schizosaccharomyces pombe
Source: PomBase single-locus phenotype annotations

Genes whose perturbation gives this phenotype (2):
- cdc24 (DNA replication protein Cdc24): cdc24-G1 (nucleotide_mutation, Not assayed or wild type, gel electrophoresis) PMID:9649516; cdc24-M38 (partial_amino_acid_deletion, Not assayed or wild type, gel electrophoresis) PMID:9649516
- pnu1 (endodeoxyribonuclease Pnu1): pnu1+ (wild_type, Overexpression, Other) PMID:18047809

Further genes annotated to more specific terms (1):
- hst4 (histone deacetylase, Sirtuin family, NAD-dependent Hst4)

Phenotype: fragmented DNA
A cell phenotype in which DNA is broken into small fragments.
Identifier: FYPO:0000160
Synonyms: DNA fragmentation
Parent terms: is a abnormal subcellular component
Child terms with annotated genes: fragmented DNA during vegetative growth (1)
